# NAD binding

Organism: Candidozyma auris
Source: Gene Ontology annotations
Aspect: molecular function
Evidence codes: IEA electronic annotation

Binding to nicotinamide adenine dinucleotide, a coenzyme involved in many redox and biosynthetic reactions; binding may be to either the oxidized form, NAD+, or the reduced form, NADH.

Genes annotated directly: enables, IEA (37):
- B9J08_000144
- B9J08_000229
- B9J08_000320
- B9J08_000755
- B9J08_000980
- B9J08_001173
- B9J08_001227
- B9J08_002303
- B9J08_002688
- B9J08_002770
- B9J08_003122
- B9J08_003180
- B9J08_003306
- B9J08_003416
- B9J08_003449
- B9J08_003463
- B9J08_003646
- B9J08_003684
- B9J08_004224
- B9J08_004804
- B9J08_005183
- B9J08_005497
- CJI97_000149
- CJI97_000320
- CJI97_001379
- CJI97_001846
- CJI97_002740
- CJI97_002991
- CJI97_003194
- CJI97_003381
- CJI97_003491
- CJI97_003523
- CJI97_003537
- CJI97_003721
- CJI97_003759
- CJI97_005267
- CJI97_005579

Further genes annotated to more specific terms (6):
B9J08_002594, B9J08_002917, CJI97_001433, CJI97_002648, CJI97_002250, B9J08_002059

Identifier: GO:0051287
Synonyms: nicotinamide adenine dinucleotide binding
Parent terms: is a adenyl nucleotide binding
Child terms with annotated genes: NAD+ binding (8)
